PD081552
Homo sapiens, Probes & Drugs

Targets (4):
- MTOR (mechanistic target of rapamycin kinase): biochemical pActivity 7.52
- PIK3CD (phosphatidylinositol-4,5-bisphosphate 3-kinase catalytic subunit delta): biochemical pActivity 5.68
- PIK3CG (phosphatidylinositol-4,5-bisphosphate 3-kinase catalytic subunit gamma): biochemical pActivity 6.3
- PIK3CA (phosphatidylinositol-4,5-bisphosphate 3-kinase catalytic subunit alpha): biochemical pActivity 5.82
